Organism: Xenopus laevis
Source: Alliance of Genome Resources disease annotations
Evidence codes: IEA electronic annotation

Associated genes (1):
- orc4.L (origin recognition complex subunit 4 L homeolog): implicated via orthology, IEA based on ORC4 (Hsa)

Disease: Meier-Gorlin syndrome 2
A Meier-Gorlin syndrome that has material basis in homozygous or compound heterozygous mutation in the ORC4 gene on chromosome 2q23.
Identifier: DOID:0080513
Synonyms: MGORS2; ORC4-related condition; ORC4-RELATED DISORDERS
Parent terms: is a autosomal recessive disease; is a Meier-Gorlin syndrome
